microRNA set: TMEM203
Species: Homo sapiens
Database: miEAA, miRTarBase mature

microRNAs (1):
- hsa-miR-18a-3p
